negative regulation of tyrosine phosphorylation of STAT protein (GO:0042532)
Mus musculus, miEAA, GO Annotations mature

microRNAs (1):
- mmu-miR-155-5p
